chemical compound excretion: increased (propan-1-ol)
Saccharomyces cerevisiae S288C, Saccharomyces Genome Database phenotype annotations

Parent terms: is a chemical compound excretion: increased

Genes whose perturbation gives this phenotype (1):
- ILV1 (threonine ammonia-lyase ILV1): reduction of function, classical genetics PMID:35020456
